# CBX2 (chromobox 2)

Organism: Homo sapiens
Source: ChEA3 tissue library, liver
Content: genes co-expressed with the factor in samples of this tissue

Co-expressed genes (300):
RABL6, TCOF1, L1CAM, GRIN2D, AVPR2, CDKN2A, PRPF8, CDK5R2, LMO1, KRT81, RP11-546B8.6, MYPN, BASP1, RRP1B, CAD, TKT, RP11-350O14.18, LHX5, NPY4R2, RIMS4, NPY4R, GBX2, DMRTA2, YBX1, NUP188,
AE000658.25, HR, NONO, HCFC1, GCN1, NCOR2, JPH3, SLC7A5, HNRNPAB, FOXM1, GPR156, RP11-428O23.1, TMEM250, CYCSP6, PTBP1, MGAT5B, AKR1B1, HOXC5, PRRC2A, NACC1, DLX3, LARP1, QSOX2, ARHGAP39, DHX37,
PRRC2B, SMIM45, USP5, PLCD3, STXBP1, NUP210, PFAS, RAD51L3-RFFL, TLX3, GABRQ, ANKRD63, RPL8, CHAF1A, PITX1, SF3A1, ZMYND19, POLR2A, DDX23, ANKRD13B, RCC2, LRFN4, NDOR1, NELFB, MYBBP1A, SHISAL1,
NOP2, DPY19L2P5, MNX1, PTPRU, TWNK, UHRF1, PAX4, CHRNA9, EFTUD2, HCN2, TLE2, KRT9, CIZ1, LAMA5, FIBCD1, SENP3, ADGRL1, SNRNP200, PSMC3IP, BARHL1, HOXC9, LMNB2, CTD-2161E19.1, MAML1, FOXO6,
GATA2, SIX2, CCDC77, PKN3, PHF19, CDC25B, VARS1, PWP2, NMNAT2, TRIM28, DCAF13P2, PGAM5, BRPF1, HOXC13, KCNJ12, RAD21, CDC6, RP11-31H15.2, SPINDOC, LAS1L, PTPRS, ADCY3, STIP1, PDGFRB, ULK1,
KIF7, CDK16, KHSRP, DHX30, AC024162.2, WDR4, FOXL2, POLD1, PPM1G, TEAD4, PDXK, RSPH4A, WNT6, IGFL1P1, CRYBA2, KIAA1549, TSSK5P, ALPG, PRSS21, ATP13A1, NEUROG2, HNRNPM, DLX4, RHOV, LONP1,
LRP8, KIAA0319, MPP2, CITED1, CH507-42P11.8, INCENP, SETD1A, ISL2, KIF18B, GEMIN4, UGT1A7, RP11-666O2.4, ABCF1, MED12, FBXL16, MYBL2, PRKX, EIF3B, SNAPC4, ASPNAT, RPTOR, GNG13, RP11-849F2.7, HOXC6, LDHB,
ABL1, RRP1, EHMT2, RECQL4, IRAK1, CHAF1B, EIF5A, GPRIN1, PRDM12, DNMT1, HASPIN, ELF4, ENTR1, BCAR3, NKAIN1P1, PELP1, TRAIP, DPYSL5, HROB, INTS1, SART3, WBP11, HMGXB3, PSAP, PPP1R26,
PODXL2, FSCN1, NOC2L, PSMD3, RAVER1, NCAPD2, NSUN2, FNDC10, CTD-2571E19.3, MCM3, SMARCA4, MICALL1, SEC16A, RBM15B, KMT5AP1, SPINK6, ATAD3A, ALYREF, CCT5, HNRNPA0, CHERP, SH3GL2, FOXK1, SBF1, EXOSC2,
CCT7, RP11-989E6.11, GATAD2A, CLSPN, DROSHA, MYO10, GSG1L2, DDX54, RP11-241M13.2, BSG, CTD-2135J3.4, AK4P3, SETD1B, FLYWCH2, NLGN3, KSR1, FOXK2, CHD8, LRRC26, PRPF19, NT5C1A, GTSE1, POLR3A, RAD54L, AC090094.1,
FOXL2NB, DBF4B, RP1-85D24.1, SLC25A6, CERS1, FANCA, DHX33, TSR1, RP11-554D14.4, C1QTNF6, EHMT1, GALR2, NME2, SMARCC1, PRKDC, TROAP, FARSA, AL034550.1, DYNC1H1, RP11-434D2.9, COL6A4P1, DLX1, CLCA2, GDF1, PLEC,
AC073415.2, ANAPC2, MCM2, GNAI2P2, WRAP53, TONSL, FLNA, NUCLEOLIN, ILF3, EIF4G1, ABCB9, RP11-718M20.5, TRIP13, PLCB3, PFN1, POLR1A, ANP32A, FGD1, HPCAL1, LLNLR-271C9.1, HUWE1, TRIM16L, CELSR3, CALHM3, DDX49
